Organism: Homo sapiens
Source: Harmonizome dataset DGIdb Drug Targets 2026
Set type: drug
Association: protein-drug associations by data aggregation and curation
Measurement: association by data aggregation

Genes (8):
ERCC1 BRCA2 WEE1 RRM1 BRCA1 BIRC5 AURKA ERBB2

Set: PLATINUM COMPOUND
Link: https://dgidb.org/results?searchType=drug&searchTerms=PLATINUM COMPOUND
